# snRNA 3'-end processing (GO:0034472)

Organism: Homo sapiens
Source: miEAA, GO Annotations indirect mature

microRNAs (141):
hsa-let-7a-5p, hsa-let-7b-5p, hsa-let-7c-5p, hsa-let-7d-5p, hsa-let-7e-5p, hsa-let-7f-5p, hsa-let-7g-5p, hsa-let-7i-5p, hsa-miR-1-3p, hsa-miR-10a-5p, hsa-miR-1203, hsa-miR-1261, hsa-miR-1273h-5p, hsa-miR-1276, hsa-miR-128-3p, hsa-miR-1285-5p, hsa-miR-1292-5p, hsa-miR-132-3p, hsa-miR-134-5p, hsa-miR-140-3p, hsa-miR-141-5p, hsa-miR-142-3p, hsa-miR-149-3p, hsa-miR-150-5p, hsa-miR-155-5p,
hsa-miR-16-5p, hsa-miR-181d-3p, hsa-miR-183-3p, hsa-miR-185-5p, hsa-miR-192-3p, hsa-miR-193b-3p, hsa-miR-26a-1-3p, hsa-miR-26a-2-3p, hsa-miR-26a-5p, hsa-miR-26b-5p, hsa-miR-28-3p, hsa-miR-302c-5p, hsa-miR-30a-5p, hsa-miR-30b-3p, hsa-miR-3118, hsa-miR-3125, hsa-miR-3150b-3p, hsa-miR-3160-3p, hsa-miR-3163, hsa-miR-3192-5p, hsa-miR-320a-3p, hsa-miR-340-5p, hsa-miR-3529-3p, hsa-miR-3613-3p, hsa-miR-3660,
hsa-miR-3689a-3p, hsa-miR-3689b-3p, hsa-miR-3689c, hsa-miR-371a-5p, hsa-miR-371b-5p, hsa-miR-372-5p, hsa-miR-373-5p, hsa-miR-377-3p, hsa-miR-377-5p, hsa-miR-3916, hsa-miR-3919, hsa-miR-3922-5p, hsa-miR-3927-3p, hsa-miR-4303, hsa-miR-4306, hsa-miR-4317, hsa-miR-4330, hsa-miR-4438, hsa-miR-4451, hsa-miR-4452, hsa-miR-4458, hsa-miR-4471, hsa-miR-4487, hsa-miR-4500, hsa-miR-4501,
hsa-miR-4502, hsa-miR-4524a-3p, hsa-miR-4524b-3p, hsa-miR-4526, hsa-miR-455-3p, hsa-miR-4644, hsa-miR-4662a-5p, hsa-miR-4668-5p, hsa-miR-4670-3p, hsa-miR-4682, hsa-miR-4708-3p, hsa-miR-4715-3p, hsa-miR-4722-3p, hsa-miR-4728-5p, hsa-miR-4756-3p, hsa-miR-4762-3p, hsa-miR-4762-5p, hsa-miR-4763-5p, hsa-miR-4779, hsa-miR-4784, hsa-miR-484, hsa-miR-490-5p, hsa-miR-5186, hsa-miR-548a-3p, hsa-miR-548ar-3p,
hsa-miR-548az-3p, hsa-miR-548e-3p, hsa-miR-548f-3p, hsa-miR-552-5p, hsa-miR-558, hsa-miR-5582-3p, hsa-miR-589-3p, hsa-miR-6073, hsa-miR-6077, hsa-miR-6086, hsa-miR-616-3p, hsa-miR-616-5p, hsa-miR-646, hsa-miR-6499-3p, hsa-miR-6516-5p, hsa-miR-661, hsa-miR-6720-3p, hsa-miR-6727-3p, hsa-miR-6731-3p, hsa-miR-6758-5p, hsa-miR-6779-5p, hsa-miR-6780a-5p, hsa-miR-6785-5p, hsa-miR-6799-5p, hsa-miR-6801-5p,
hsa-miR-6825-5p, hsa-miR-6831-5p, hsa-miR-6832-3p, hsa-miR-6847-5p, hsa-miR-6856-5p, hsa-miR-6859-5p, hsa-miR-6883-5p, hsa-miR-7106-5p, hsa-miR-7151-3p, hsa-miR-7153-3p, hsa-miR-765, hsa-miR-8059, hsa-miR-8070, hsa-miR-888-3p, hsa-miR-95-5p, hsa-miR-98-5p
